Organism: Canis lupus familiaris
Source: Gene Ontology annotations
Aspect: biological process
Evidence codes: IEA electronic annotation; ISS sequence or structural similarity

Genes annotated directly (1):
- APOE (apolipoprotein E): involved in, ISS; IEA

GO term: intermediate-density lipoprotein particle clearance
The process in which a intermediate-density lipoprotein particle is removed from the blood via receptor-mediated endocytosis and its constituent parts degraded.
Identifier: GO:0071831
Synonyms: IDL clearance
Parent terms: is a triglyceride-rich lipoprotein particle clearance
